esrrg
Homo sapiens, Harmonizome dataset GeneRIF Biological Term Annotations

estrogen-related receptor gamma. This gene encodes a member of the estrogen receptor-related receptor (ESRR) family, which belongs to the nuclear hormone receptor superfamily. All members of the ESRR family share an almost identical DNA binding domain, which is composed of two C4-type zinc finger motifs. The ESRR members are orphan nuclear receptors; they bind to the estrogen response element and steroidogenic factor 1 response element, and activate genes controlled by both response elements in the absence of any ligands. The ESRR family is closely related to the estrogen receptor (ER) family. They share target genes, co-regulators and promoters, and by targeting the same set of genes, the ESRRs seem to interfere with the ER-mediated estrogen response in various ways. It has been reported that the family member encoded by this gene functions as a transcriptional activator of DNA cytosine-5-methyltransferases 1 (Dnmt1) expression by direct binding to its response elements in the DNMT1 promoters, modulates cell proliferation and estrogen signaling in breast cancer, and negatively regulates bone morphogenetic protein 2-induced osteoblast differentiation and bone formation. Multiple alternatively spliced transcript variants have been identified, which mainly differ at the 5' end and some of which encode protein isoforms differing in the N-terminal region. [provided by RefSeq, Aug 2011] (NCBI Entrez Gene Database, 2104)

Set type: biological term
Association: gene-biological term associations from literature-supported statements describing functions of genes
Measurement: association by literature curation

Genes (7):
- MAOA (monoamine oxidase A)
- MIR205 (microRNA 205)
- ESRRA (estrogen related receptor alpha)
- ESRRB (estrogen related receptor beta)
- MAOB (monoamine oxidase B)
- PRKN (parkin RBR E3 ubiquitin protein ligase)
- ESRRG (estrogen related receptor gamma)
